# glutathione disulfide oxidoreductase activity

Organism: Arabidopsis thaliana
Source: Gene Ontology annotations
Aspect: molecular function
Evidence codes: IBA biological aspect of ancestor

Catalysis of the reaction: 2 glutathione + electron acceptor = glutathione disulfide + electron donor.

Genes annotated directly: enables, IBA (6):
AT1G77370, AT2G20270, AT5G20500, GRXC1, GRXC2, GrxC5

Further genes annotated to more specific terms (7):
DHAR3, AT1G19550, DHAR1, DHAR2, GR, AT5G36270, GR1

Identifier: GO:0015038
Synonyms: glutathione disulphide oxidoreductase activity
Parent terms: is a disulfide oxidoreductase activity
Child terms with annotated genes: glutathione-disulfide reductase (NADPH) activity (3); glutathione dehydrogenase (ascorbate) activity (5)
